# Elevated circulating myoglobin concentration

Organism: Homo sapiens
Source: Human Phenotype Ontology gene annotations

An increased blood concentration of myoglobin.

Genes with this phenotype in their diseases (1):
- PSMB9 (proteasome 20S subunit beta 9): proteasome-associated autoinflammatory syndrome 6 (OMIM:620796, 1/1)

Identifier: HP:0033438
Parent terms: is a Abnormal circulating protein concentration
